Gene list: abnormal auditory brainstem response waveform shape
Species: Mus musculus (genes given as human orthologs)
Database: Harmonizome dataset MPO Gene-Phenotype Associations
Description: any anomaly in the characteristic pattern of electrical activity recording of a series of vertex positive waves generated by neurons in the ascending auditory system, that can be recorded from scalp electrograms by using computer-averaged responses to short tone bursts (Mammalian Phenotype Ontology, MP_0011966)
Link: http://www.informatics.jax.org/searches/Phat.cgi?id=MP:0011966
Set type: phenotype
Association: gene-phenotype associations from phenotyping studies of knockout mice
Measurement: association by various assays depending on phenotype

Genes (32):
- SLC4A7 (solute carrier family 4 member 7)
- SPRY2 (sprouty RTK signaling antagonist 2)
- HPN (hepsin)
- LARGE1 (LARGE xylosyl- and glucuronyltransferase 1)
- ATP2B2 (ATPase plasma membrane Ca2+ transporting 2)
- COL11A1 (collagen type XI alpha 1 chain)
- LRIG2 (leucine rich repeats and immunoglobulin like domains 2)
- AQP4 (aquaporin 4)
- SPTBN4 (spectrin beta, non-erythrocytic 4)
- CPLX1 (complexin 1)
- NTNG2 (netrin G2)
- SCN8A (sodium voltage-gated channel alpha subunit 8)
- MBP (myelin basic protein)
- GABRB3 (gamma-aminobutyric acid type A receptor subunit beta3)
- CSF1 (colony stimulating factor 1)
- SLC1A3 (solute carrier family 1 member 3)
- ABHD12 (abhydrolase domain containing 12, lysophospholipase)
- CLRN1 (clarin 1)
- NIPBL (NIPBL cohesin loading factor)
- DNM1 (dynamin 1)
- GABRA5 (gamma-aminobutyric acid type A receptor subunit alpha5)
- LRIG1 (leucine rich repeats and immunoglobulin like domains 1)
- LRRC4 (leucine rich repeat containing 4)
- FBXO2 (F-box protein 2)
- PJVK (pejvakin)
- CLDN11 (claudin 11)
- CASP3 (caspase 3)
- DMD (dystrophin)
- SOD1 (superoxide dismutase 1)
- GABRB2 (gamma-aminobutyric acid type A receptor subunit beta2)
- IGF1 (insulin like growth factor 1)
- GJC3 (gap junction protein gamma 3)
